Organism: Homo sapiens
Source: Harmonizome dataset HMDB Metabolites of Enzymes
Set type: metabolite
Association: protein-metabolite associations by manual literature curation
Measurement: association by literature curation

Genes (34):
- APOA1 (apolipoprotein A1)
- APOA4 (apolipoprotein A4)
- APOA5 (apolipoprotein A5)
- APOB (apolipoprotein B)
- APOC3 (apolipoprotein C3)
- APOE (apolipoprotein E)
- CD36 (CD36 molecule (CD36 blood group))
- CEL (carboxyl ester lipase)
- CES1 (carboxylesterase 1)
- CETP (cholesteryl ester transfer protein)
- CPT1A (carnitine palmitoyltransferase 1A)
- CPT1B (carnitine palmitoyltransferase 1B)
- CPT2 (carnitine palmitoyltransferase 2)
- DGAT1 (diacylglycerol O-acyltransferase 1)
- DGAT2 (diacylglycerol O-acyltransferase 2)
- LIPA (lipase A, lysosomal acid type)
- LIPC (lipase C, hepatic type)
- LIPE (lipase E, hormone sensitive type)
- LIPF (lipase F, gastric type)
- LIPG (lipase G, endothelial type)
- LPL (lipoprotein lipase)
- MGLL (monoglyceride lipase)
- MOGAT1 (monoacylglycerol O-acyltransferase 1)
- MOGAT2 (monoacylglycerol O-acyltransferase 2)
- MOGAT3 (monoacylglycerol O-acyltransferase 3)
- MTTP (microsomal triglyceride transfer protein)
- P4HB (prolyl 4-hydroxylase subunit beta)
- PLB1 (phospholipase B1)
- PNLIP (pancreatic lipase)
- PNLIPRP1 (pancreatic lipase related protein 1)
- PNLIPRP2 (pancreatic lipase related protein 2 (gene/pseudogene))
- PNPLA3 (patatin like domain 3, 1-acylglycerol-3-phosphate O-acyltransferase)
- PNPLA4 (patatin like domain 4, phospholipase and triacylglycerol lipase)
- SLC27A1 (solute carrier family 27 member 1)

Gene set: TG(22:4(7Z,10Z,13Z,16Z)/20:1(11Z)/22:5(4Z,7Z,10Z,13Z,16Z))
Link: http://www.hmdb.ca/metabolites/HMDB54740
